# AGUUGCU

Organism: Mus musculus
Source: miEAA, miRBase Seed family mature

microRNAs (1):
mmu-miR-449c-3p
